# positive regulation of protein kinase activity (GO:0045860)

Organism: Caenorhabditis elegans
Source: WormEnrichr library GO Biological Process GeneRIF Predicted zscore
Set type: genes predicted for the term from their co-expression with genes already linked to it

Genes (200):
aakg-1, acs-13, adm-2, afd-1, agef-1, ama-1, apc-17, arid-1, ark-1, atg-9, attf-3, B0353.1, B0511.12, bath-40, bris-1, C01F1.6, C15C6.3, cbp-1, cdap-2, cdh-1, ced-1, chc-1, cip-2A, cls-2, cmtr-1,
cnk-1, cogc-1, cpt-1, csnk-1, cyld-1, dab-1, daf-1, daf-2, daf-4, ddl-2, dgk-4, dhhc-8, dip-2, dock-11, dys-1, efl-2, egg-6, egl-27, ego-2, ephx-1, etr-1, F07C6.4, F22G12.4, F28C1.3, F41H10.3,
F56C9.10, fnip-2, frl-1, frm-7, fzr-1, gap-3, gbf-1, gck-4, gei-8, gld-4, gldi-3, grk-1, hecd-1, hmp-2, hmr-1, hpo-11, ikke-1, ing-3, inpp-4B, jac-1, K10C3.4, larp-1, lat-1, lem-2, let-526,
let-711, let-765, lin-17, lin-36, lin-41, lin-59, lin-7, lst-6, M01B12.4, M04F3.5, maco-1, magi-1, mask-1, max-2, mig-38, mnk-1, mrck-1, mrp-4, mtm-10, mtm-3, ncl-1, nhl-2, nhr-119, nhr-66, npp-9,
num-1, pac-1, pad-1, par-1, par-3, par-4, pdzd-8, phka-1, phkb-1, phkg-1, pifk-1A, pigw-1, pipp-4P, pis-1, plx-1, pod-1, pqn-20, pqn-41, pqn-87, ptc-1, ptp-3, R04E5.8, rabx-5, rbc-1, rbc-2,
reps-1, ret-1, rga-4, rga-9, rhgf-3, rig-4, rin-1, rle-1, rpi-2, rpm-1, sam-10, sax-7, scpr-1, sec-16A.1, set-16, shn-1, slmp-1, sma-9, smp-1, snf-6, snrp-200, snx-14, ssl-1, sup-37, sur-2,
tbc-13, ten-1, tftc-1, toe-4, tol-1, top-3B, trpp-9, tsct-2, tsg-101, ttc-7, tub-2, ubxn-3, unc-116, unc-16, unc-26, unc-33, unc-34, unc-40, unc-53, unc-70, unc-71, unc-73, vab-1, vab-10, vps-50,
W02H5.2, wnk-1, wve-1, xrn-1, Y17G7B.21, Y20F4.4, Y39A1A.22, Y41D4B.4, Y50D7A.1, Y50D7A.8, Y51F10.3, Y55B1AR.2, Y56A3A.2, Y71F9B.6, Y71G12B.13, Y75B8A.13, Y92H12A.5, Y92H12BM.1, zfh-2, zfp-1, zfr-1, ZK688.5, znf-236, zoo-1, zyg-8
